Organism: Homo sapiens
Source: Enrichr library ARCHS4 Cell-lines
Set type: genes most highly and specifically expressed in a cell line or tissue across uniformly processed public RNA-seq samples
Resource: http://amp.pharm.mssm.edu/archs4

Genes (2395):
LDLRAD3, NRP1, CCRL2, GRAMD1B, MMP13, ME3, RIPPLY3, TBXAS1, SPIRE1, RNF157, PDLIM4, TTYH2, ZNF488, KCNMA1, PSMF1, S1PR5, RPL28, KRT8P36, FTH1P7, TMT1B, KCNIP3, ECE2, RAB3IL1, TNFRSF18, EIF3FP3,
SMCO2, TPMTP1, RPSAP61, LYPD6, OR7E33P, BARX2, RALBP1, RPL13AP2, MLPH, RAC1P4, ADAM8, CDC42EP4, UBBP5, DKK1, RIMKLA, WT1, OR8G5, SEMA3F, IGSF9, IRF2BPL, NPAS2, BDNF, KRT8P7, HOXD4, GNAI2,
PCDH15, SF3A3P2, NPY1R, TBC1D25, SLC16A2, MGAT1, TCP1P1, FOXA2, YWHAZP2, RGL3, LDHAP3, ATG12, UQCRBP1, DPP4, CST2, ZNF804A, GPR3, LCN2, RPL10AP2, HSP90AA4P, SLC52A2, ZNF252P, RFX6, PAK6, CLDN14,
OPN3, AADACP1, MMP14, LRMDA, POMGNT2, HEY1, SLC28A1, TRL-AAG2-3, PLEKHG5, CLCF1, PTX3, AMIGO2, ENDOV, CCDC69, OSR1, ACTG1P19, PXDN, CLPP, YWHAZP7, REG4, KHDC1L, SLC24A3, THAP12P1, PLA2G7, GPR137,
YWHAZP6, CLGN, HSPBP1, PABPC1P2, LINGO3, RPSAP4, FAM3D, SH2D5, C1QL4, PPP2R5E, QSOX1, UBALD2, VMO1, FST, SPRY4, MUC6, EPGN, PEDS1-UBE2V1, DGAT2, ZNF579, TMEM54, GAPDHP2, ZBTB7C, PCDHA3, TLR9,
RTBDN, VGLL1, SLC35B2, CLDN4, TH, KCNE2, SLC25A1P1, PKN1, HTR6, HOMER3, IRF9, OR8G3, SCN2A, HNRNPA1P69, ZNF827, FITM2, GUCY1A1, ADAM21, CD177, CALM1, SHISAL2B, SERPINE2, EHF, BTG4, PLAU,
NHS, TNFRSF14, ARSJ, OR2L1P, RPSAP21, PRDM8, CTXN1, OSBP2, CTXN2, ZNF469, RPSAP8, GAPDH, ZNF865, TNFRSF25, CCNY, FDX1P1, NGF, CCT6P2, CHURC1-FNTB, CBLC, NALF1, FTH1P10, PYGB, NUDCD3, TRIM47,
KRT17P4, CPA2, KRT18P8, MUC3A, ZSWIM4, NPY2R, LRRN4, FSTL1, ENTPD3, SNAPC1, ODAD2, SHARPIN, LPAR2, HNRNPFP1, DNM1P28, S100A5, STAP2, C1QTNF5, GRID2, IFNWP19, SLCO1B3, KCND2, ACTG1P15, ASPH, TNFAIP6,
ADIRF, GBA2, PTGER4, MAF1, CREG2, RGS7, SRGN, PCDHA2, GAPDHP44, IGKV1OR-3, PSORS1C1, VCL, RPL23AP37, NBPF7P, FAM149B1P1, ARHGAP31, CYP1B1, NGEF, ADRA1D, TSEN34, CACNG7, HNRNPCL4, TPT1P2, IFIT1, ZFYVE26,
PLXNB3, CNTNAP3, CDA, RADIL, NACC1, PTGER2, TPD52, PTBP1P, TMEM38A, CTNND2, NDUFA3, SARDH, TMX4, AOX1, GAPDHP21, LRRC37A13P, ARL9, LIMS2, TAS2R2, RPL23AP17, PPP1R14BP2, PWWP3B, IQCJ-SCHIP1, NEFL, GPC4,
KSR2, PPP1R3F, RBCK1, CDYL2, BHLHE41, IPO8P1, ANO1, CAPN8, LRRC4B, PSMC1P2, CNN2P1, RPS5P7, RTL8B, CENPBD2P, ZNF71, HPCA, SLC14A1, IGBP1P4, TUBBP1, CACNA2D2, CDK5R2, KRT86, CAPN5, RPL3P2, DYNLT3,
CCNA1, SACK1H, RDH10, IFITM2, NPR2, ATP5F1AP3, SERPINB5, KCNJ8, HS3ST5, MTND4P12, TNFRSF6B, EPDR1, FAM90A27P, ABCC3, PGK1, TRAPPC13P1, RPL5P17, BNIP3P3, SLC44A3-AS1, RBBP8NL, C1orf116, YWHABP2, TIMM8AP1, KCTD8, BTC,
F12, CCNJL, SNX19P3, SLC38A2, SLC26A5, TSPAN1, SLC1A7, BOP1, GAPDHP70, KRTAP2-3, NIPA1, MON1A, PCDHA11, HTRA1, C2CD4D, BRINP2, HSPA8P16, BCL2A1, TNNT1, SPDEF, EXOC7, APLP1, IFITM9P, SRD5A1P1, LIF,
ACTN1, TMEM163, FUT3, PGAM1P10, RIC8A, FJX1, PALM2AKAP2, HEPHL1, PIGH, FOLH1B, PLAAT2, SLC35A4, ITGA3, PDGFRA, FCRLB, WFDC3, TACC1, PDK2, SLC45A1, KRT8P49, RGS7BP, GMNC, SRC, KIF3C, NT5C3AP1,
KRT87P, OSBPL10, LMO7, PABPC5, ARHGAP29, CDC25B, ARL14EPL, SIRPAP1, EPHB6, SEPHS1P4, RNF26, WFDC10B, HOXC13, UQCRHL, ACTBP11, SNX19P2, ASCL5, PHKA1, PCSK1N, HNRNPA3P14, OSBPL1A, HAS2, PTPRD, OR2L2, LDHAP5,
IVD, IFRD2, TMC7, CFAP91, RPSAP25, MC4R, HIVEP3, RAD23BP1, CANT1, COL3A1, TMUB2, ST3GAL1P1, AP5S1, CLDN1, SPINK5, TCTA, PLEC, CYP4Z1, HIPK4, WNT7A, GAPDHP37, PHLDA2, NUDT11, LMF1, SPATA20,
TWF2, TEKT4, ISG15, PRR15L, LRRK1, PAPSS2, CHAC1, YWHAZP5, EXOSC4, ATF4P4, TPT1P4, IRS1, PKMP1, NKX6-2, HSPA8P4, NIPAL4, KRTAP3-2, ZNF491, PBX2P1, TMEM92, NME2, RIN3, RANBP3, RPL13AP6, EVX1,
CYB561, PHACTR3, CREB3L1, SDHCP2, SPATA16, KCNG1, KLHL5, GPR55, FGF14, EEF1GP5, ANTXR2, DDN, PHC2, LIMD2, S100A3, SPDYE17, EPHA2, COX16, FBXO2, MAGED4B, TMEM200C, KCNK1, TAFA3, PPFIA3, RPS24P13,
ARHGAP24, CCDC92, PGM5, GBP3, CENPB, HMGA1P1, ZMIZ2, ZNF503, KCNN4, PRB2, ABLIM3, PDGFB, HSFX1, PLEKHS1, FLT1, CHST2, AFAP1, PGK1P2, MAGEC3, CDH11, ONECUT3, MBL1P, MAP4K4, ZDHHC1, KRT8P35,
UGT1A6, TMED10P1, ADCY1, GAPDHP63, TNFRSF21, RAC2, IQSEC1, ZNF496, CD207, CSRNP3, PEX11G, XKR8, SLC66A1LP, PIGT, REEP3, PRMT1, PLPPR5, RPL23AP48, KISS1, AHNAK2, CTHRC1, G6PC3, MAJIN, ARHGEF37, GIP,
PSMB8, COX7B2, SDC1, FLG, GJB2, COL2A1, TICAM1, GALNT6, PCBP4, MTX1LP, OR7E10P, RPL7L1P5, MARK2P11, OPLAH, SPAG9, EPHX4, NAGS, TMEM9, CHMP4C, PRR15, EN1, GAPDHP67, GFUS, EPHA5, TONSL,
LRRC37A7P, MS4A7, YWHAZP3, ATP5F1AP7, FTH1P8, SAMD10, WFS1, ADAM19, PCDHA14, RPL7AP7, BAG3, PKM, EFNB3, GAPDHP32, ZFP41, RHPN1, MAGED4, RHOD, RPS2P24, OVOL1, TECR, SSH3, CPSF1, ADM2, PPARG,
FAM110A, VDR, OR7E7P, HOXA9, ALDH1A3, RTKN2, FZD8, LY6H, WWTR1, RAB4B-EGLN2, APBB1, CUEDC1, UBA52, MYL12BP2, HNRNPA1P13, PRDX2P4, PABPC1L2B, TMEM252, SMPDL3B, PPIAP10, LETM1P2, ZNF849P, MACROH2A2, CHST7, ABHD6,
DPYSL4, JAG1, SERTAD2, SH3RF3, RYKP1, RPL23AP29, KRT16, VPS37D, VDAC1P6, KRT8P31, OSBPL6, DDAH2, RHOF, PARP4P2, KLK5, GRHL2, BSNDP3, RPL7P38, RELN, TFAP2C, RPL29P19, ARHGAP42, C5, RPSAP55, AVPR1B,
RP1L1, HSPA7, ATP5F1AP8, PRKCH, MARCHF10, NRG2, FSCN1P1, NECAB2, ATP10A, GRAMD2B, PLA1A, PALM3, KRT36, GEM, MANBAL, ST6GALNAC2, PCDHB7, NMD3P1, LAMP3, FGF20, SH3TC2, TMA16P1, CALHM3, SPANXA1, UNC93B3,
SCGB2A1, CXADRP1, ZFYVE1, TRHDE, IFITM3, TGFB3, TCEAL3, EPHX1, RRAS, HPCAL1, SMKR1, MEF2B, PDLIM1P4, SLC16A9, HAS3, WWP1P1, CD320, TBX3, EIF5AL1, SPDYE8, ARHGEF5, HM13, TMEM270, NFE2L3P1, SRMS,
SPRY1, METTL13, NR3C2, TINAGL1, TM4SF1, KCP, NPM1P35, PHB1P21, LOXL1, RGS19, C13orf42, PRADC1, KRTAP3-1, VSTM2L, KPNA7, SYT7, POLR2L, ELFN2, RGP1, PABPC1P4, ATP2C2, PLEKHM1, RARRES2P1, ACTG1P20, NOVA1,
KRT8P47, RPL8, CLCA2, PCDHA5, NETO1, KRT8P26, SLC38A12, GLI2, BAD, ATP5F1AP10, MAP3K11, SLC25A5P3, DENND2A, RPL7AP71, ASB9, IL17RC, FHOD3, LDHAP7, CCL25, KRT19, CLDN11, MMP17, ITPKB, ANPEP, ABCB11,
SDHAF2, CMTM7, LARP6, SNX21, MST1R, PCDHA13, POM121L2, TENT5D, HHIPL2, BLID, MCTP1, CYP39A1, PPDPF, VSTM5, KRT85, LGMNP1, GAPDHP71, HK2P1, TMEM109, BLCAP, LKAAEAR1, EHD3, TNC, TAFA1, SOX21,
NCAN, ZBTB47, PRUNE1P1, URGCP-MRPS24, ACOD1, GPR173, OR7E29P, TRAPPC5, PCDHAC1, ALDH3A1, MYH15, CSNK2A3, PHB1, NCF2, CTNNA1P1, GAPDHP1, CPTP, RPSAP76, DEF6, CRISPLD1, PABPC3, PI3, ESAM, TCF15, SHISA3,
VTI1B, KCNF1, WSCD1, PPP6R1, RPL8P2, RPL5P8, NEU2, SPATA45, STARD10, TYSND1, GRINA, BHLHA15, SLC25A22, SATB1, ACTG1P21, LAMB3, CDK14, AP2A1, FAM90A28P, PADI1, GBX2, ITGB4, TCEA3, GNG7, LYPD3,
GIPC1, RPL21P112, NPM1P51, ABTB1, TSPAN5, MYEOV, GPR87, PSMD2, POLR3A, CPNE1, XK, P4HTM, PKMP2, PPP1R1B, TTC22, SLPI, PTMAP8, DENND10P1, LRFN5, SYT16, GLYATL2, TTLL11, SOX30, PDGFD, ANKRD30BP1,
IFIT3, SERPINB8, MTCL1, ERICH5, TFF2, CHRM3, TUBB4A, RPL21P111, RPL12P12, FCGBP, MRPL35P2, MSNP1, CADM4, ICOSLG, PEX10, KCNK4, GSDMD, EFNB1, HMGN2P31, TMEM254, FGF1, EEPD1, SPOCK1, LAMC2, SNF8,
DCAF12L2, TOX, NAP1L2, OCIAD2, LPCAT4, KRTAP10-6, CPLX1, IFITM8P, AP2M1, MAST1, HGH1, CTBP2P5, ADGRF1, ENPP4, DBNDD1, SRSF9P1, RPL23AP49, SORCS2, TLCD3B, LAP3P2, KRTAP4-8, PRCD, TIMP2, DNAAF11, ZPLD1,
TMCC3, CCDC141, P2RY2, PPIAL4A, DHH, PCDHB2, SPRED1, NPM2, SHANK1, RIN1, WTAPP1, MILR1, OAS3, PCDHA1, GPS2P1, SYT17, NOG, HNF4G, RBPJP6, PLCB4, GPR4, LDHAP1, RBM8B, METRN, PRR36,
ZNF185, IGFBP5, BMP3, TWIST1, VEPH1, MYOF, PACSIN1, VEGFC, WDR83OS, GNA12, PLEK2, ZYX, CCN3, FCHO1, GPX1P2, RPL13AP23, KCNU1, NENF, PTGER1, SIGLEC15, PLSCR2, PRR16, MAPKAPK3, FZD4, RPSAP66,
EVPL, SERPIND1, IL17RD, HSPA8P20, IL13RA2, TRIM58, NF1P2, HPGD, RFX8, TNFRSF11A, ARSI, SNPH, MMP10, PPIAP16, TNFSF15, EVA1A, CROCCP5, RTL4, RIN2, GNA14, SNAP47, OR14K1, RGS4, DIO3, ZNF385D,
FSCN1, RTN3P1, GAPDHP69, CLMP, ZPBP, PLPP4, FAM50B, FAM131B, PRB1, FBP2, FTH1P3, RPL18AP16, BOC, PROKR1, SIM2, CLCN1, ADRA1B, S100A9, PF4V1, TFF3, KRT18P32, EMC10, ADGRF5, HSPA8P7, BCL2L10,
ADAM15, BCL2L1, IL27RA, TOMM20L, SERF2, UBASH3A, GALNT3, INSL3, UPK3A, HSF1, TUSC1, EI24P2, HERC6, UTS2, MATN2, F2RL1, ZNF467, NLRX1, SLC37A1, RPS27P14, FOXL1, ATP5PDP2, GRPR, RAB15, MMP28,
PCBD1, FAM86JP, CWH43, TUBB, ERRFI1, NMNAT2, DYSF, TSPAN12, SEMA3D, ARL2, STOML3, OAS2, ZFHX4, CYC1, CSTB, GAS2L1, DOCK10, KRT81, WBP2, GNG2, RUNDC3B, RSAD2, APBA2, PKIB, DTX3,
HCG4P5, KRTAP4-16, OR7E14P, MID2, SPRED3, AREG, PROM2, THEM6, ZNF672, KCNK15, EDIL3, PSEN1, MRPL35P1, CIMIP2A, SLC35F2, GAPDHP62, S100A6, CABLES1, ROBO3, AKR1E2, FER1L4, MRPS6, ADGRE5, UBA1, RPL23AP65,
DPP9, RPSAP50, PARP10, PCDH20, NXPE2, GUCY1B2, TMEM45B, ZNF532, PSMD4P1, TMCC2, LRRC14, RPS15P5, BMAL2, COL6A1, GLI3, KRTAP1-1, FTH1P11, SPPL3, HSD17B2, TRIM31, KRT18P10, NR2F1, ZSCAN5B, ROBO4, TRBC2,
DNTTIP1, MAGEB17, CXCL8, KRT19P1, TMEM221, RASA4DP, HSPG2, KLF10, EEF1A2, ACTBP1, TMEM63C, CDH3, SCAF1, CST1, CITED4, IFITM1, ZDHHC3, ZSWIM8, TUBB4AP1, SEL1L2, NRBF2, ZNF251, KAT6B, GABRR1, SPEG,
ESM1, SLC8A1, CSF2, AGPAT3, DUX4L27, CBX1P3, PCDHGB2, ZNF329, TTC7B, MUCL1, NEURL3, SFN, ITGB2, PRRT4, ADAMTS20, SPTLC3, FAM43A, HLA-G, C1QTNF1, HNRNPA1P39, MB21D2, KLHDC7B, MPRIP, ZBTB45P2, ARPP21,
HTRA3, BRSK2, TPRG1L, SAMD9L, ZNF707, COX7C, EPB41L1, ANXA11, CCDC85B, MAB21L4, SLC6A9, SRPRA, TNFSF12, CCL26, APOBEC3B, PLA2G1B, GPAA1, EVA1B, PEAR1, BRSK1, ABHD17AP1, PARP1P1, RPSAP29, SPEF1, MT1M,
MOK, VPS28, SOX13, MISP, MAL2, PCDHGB5, UBE2QL1, EMILIN2, RPS26P55, IGKV1OR9-2, IQSEC2, CCT7P2, LAMC3, KRT37, SUMO2P20, KLHDC9, PPP1R14BP3, TRIB1, MAP4K2, MEX3A, HERC2P3, TMEM145, FTH1P5, CXCL5, PLIN1,
SNCB, SCNN1B, MYT1, SIPA1L2, TAGLN3, LRRC59, TSPEAR, ASNSP4, CEACAM3, KRT80, STX1A, PARP9, CLCN4, FTH1P20, TCF7L1, ATF5, CCN1, DPF3, KIRREL1, SLC25A39, LRATD1, DUSP5, ZNF581, B3GALT6, EPN3,
COL6A3, GAPDHP31, RPS24P8, FOXA1, SYT13, TGFB2, PIANP, NPTXR, TFEC, EMP1, CCDC74BP1, TMEM171, FKBP1A, STAB1, SLC33A2, GABRP, FAM167B, POPDC2, RPL37P15, HSPB1P2, FDPSP1, CNKSR1, RAB9B, CAMK2G, CGREF1,
VPREB3, H2BW2, ZNF628, KHDRBS3, APEX2, RNF182, HNRNPA1P57, HYLS1, BPIFA1, NR1H2, LDLRAD2, C1R, CDKN2A, NPNT, NFIX, CPA4, F8A1, PHB1P3, KRT20, PSMC1P4, ESRP1, PKIA, CYB561D2, LNP1, ATP5F1AP2,
NANOS3, KRT18P48, MMRN1, UCP1, SUMO2P17, CFL1P2, DDX60, RPL23AP43, OR2L6P, B3GNT7, NT5C1B, PKMP5, OR7E62P, CA1, TRPV4, CCT5P2, HSPA8P9, DUSP7, ST3GAL4, ARL14, TGM4, LRATD2, SYT3, ABHD8, HSP90AA5P,
KLHDC8B, CAPSL, CT62, RPH3AL, BMS1P9, MRPL3P1, TRPM2, USP54, CCIN, NXPE4, PRSS2, DUSP6, LRRC38, NRSN2, KRT18P19, KRTAP4-11, RTL1, MARCHF4, BAIAP3, SIPA1, MDFI, WHRN, ACTBP9, SMO, ANOS1,
FAM47DP, GCK, NTSR1, KIAA1549L, FSD1, CXCL10, S100A8, FAM133A, CEACAM5, TRDC, PARD3, GPER1, TUBBP6, SH3BGRL3, FLOT1, ICMT, KLK6, PAK3, GCNT1P4, NEDD4L, PHB1P10, H2AZP5, COL8A2, TSPAN33, NDST3,
SIRPB1, CCN2, CHRNE, KRT4, HSP90B3P, ACTBP14, DMRTA1, ZC4H2, GTF2F2P1, MCOLN1, ACP6, RPL10L, KRTAP4-7, PRKACA, TLE5, KCNJ12, RPS10P27, BCAR3, ADCYAP1, CRIP2, TGFBR3L, SCEL, SHC4, RPLP2P1, CYP4X1,
PRNP, OTULINL, LOXL2, SLC16A14, PABPC1, NRTN, TBX1, TNFSF12-TNFSF13, SMOX, ZNF623, DISP2, BTF3P2, PFN1P9, SLC35F3, GAB4, GAPDHP66, TGM2, MUSK, MBP, MMP16, ANP32AP1, HHLA1, OAS1, TMEM238L, NPAS3,
H1-0, EMC4, TMEM256-PLSCR3, EVI5L, IL7R, MYL12BP3, S100A2, ICAM3, SLC25A5P1, LRRC31, ANKRD22, GAPDHP58, CA7, SPTSSB, EGR2, HR, UQCRFS1P1, SHISA5, TGFA, NKX6-1, SLC4A11, PYCR3, TMEM184B, ACP7, SERPINB7,
HIGD1AP14, OVOL2, DMRTC1, OASL, RAB11B, PALM, CNFN, PGAM1P9, SULF2, EVA1C, CD59, NTNG1, ROS1, NSF, DCAF7, KRT18P13, ACSF2, ACTN4P1, ACTG1P12, DND1P1, RASL11A, PPP2R1A, ZNF402P, BIRC5, KIAA1210,
ST3GAL1, SEC14L4, OR2T8, NBEAP1, RIPK2, AP3S1, RAB43, AIP, PLIN4, CD99L2, RPL36A-HNRNPH2, TMEM205, CDC42EP2, TSPYL5, PDE1C, TMIE, RPL10P1, FRMD6, SCN3A, GKN2, STEAP4, OSTN, EN2, MXRA7, RPL29P7,
PGAM1P12, ITGA1, CNIH2, BACE2, S100G, SUSD3, ABCD1P2, PAX9, OGDHL, ENHO, RPSAP47, ODC1, FERMT1, TUBA1C, UBE2NL, ABHD12B, UBE2Z, GYG1P1, RPL14P3, SLC25A5P7, EIF1P1, TMEM125, LY6E, PGLS, RNF144A,
KLHL26, CDR1, POLD2P1, PLCE1, ARHGAP39, RPSAP3, PPIAP1, SLC25A5P2, CDH2, MYOC, KDM4D, ST6GAL2, SOX12, TMEM52, HNF1B, OLFM2, SPOCK3, RPS4XP22, HHLA2, RAB1B, TK1, EIF4A1P4, PLEKHA3P1, TMEM158, IGSF22,
RAD21L1, CA5B, MUC5B, INSYN2B, IQANK1, CAMSAP3, DPH3P1, INAVA, SCARA5, UBE2L6, SLC22A17, COL5A2, RNF208, NOVA2, UPK2, HSD17B13, MALL, TMEM25, TXNRD1, FUT8, COL6A2, TLE1P1, PXN, RPL29P30, GPRC5A,
PTPN5, AXL, FAM110C, CTSA, EPHA6, IL20RA, TEX2, KRT8P18, LDHBP2, SNRPN, KDR, VN1R20P, ZNRD2, SLC10A3, CDK2AP1, CELA3A, RIPK4, NDP, TRERF1, ATE1OSP, AMPD3, BCL6, IFIT2, KIF5C, VTI1BP3,
FAM89B, THAP12P8, IL31RA, DNAH7, TEAD2, SERINC2, FAM171A2, BICDL2, GPR153, BMS1P12, LSMEM2, EFHC2, KRT18P51, PRAC2, TDRD6, PITPNC1, HSP90AB4P, EEF1DP1, INHBA, KHSRPP1, THSD4, ACTB, FAM131C, IL4I1, CLTRN,
KRT38, ELAVL2, TTLL6, SEC24C, FAM222A, GTF2IRD1P1, IRX2, ACHE, MARCKSL1, MAMLD1, CEACAM6, PFN1P1, SEC14L1, KRTAP4-9, ALK, PIGC, SERP2, GPR156, TLL1, SLC4A10, PHB1P4, TENM4, SCUBE3, CDH7, RASA4B,
PRDX6, RPL7P61, HSP90AA6P, HMGB1P36, SYT9, FBXO27, SLN, SPINT1, IPO7P2, SLAMF9, EHD4, HCG4, CCDC149, SLC26A11, LTB, NT5DC2, SNTA1, ZNF837, TRIQK, RSPH14, GAA, STX10, ZNF671, KRT18P3, CNN2P4,
VPS18, MUC2, HNRNPKP2, RAMP1, PRSS3, DRAP1, KRT82, PTN, TM7SF2, RPSAP18, DNAAF3, RPL35AP21, GDF11, SH2B2, RPL13P12, SCGB3A2, CDCP1, DDX11L10, ERGIC3, ADO, SLC25A5P6, SMAGP, SLC35E1, ARMC12, JPH2,
PPM1M, PCDHB10, UBE2MP1, ADAMTS15, SERPINB4, SCN8A, ZNF358, RXFP4, PPARD, OAF, PPIAP33, CEMIP, SH2D1A, PTMAP3, ADGRF5P2, UBE2M, CTBP2P8, UBE2SP1, RGS2, NMUR2, TMEM156, CPT1C, C1QL1, G0S2, IL7,
SMIM10L2A, HNRNPA3P1, NDST2, PKP1, CRYBA2, HOXB13, HERC2P7, OR7E91P, VIM, UBA52P6, BNIP3P4, CSMD2, PNPLA2, OR2W3, ZC3H3, SH3GL2, SLC9A1, TMEM61, NFE2L3, ORAI1, PRKG1, HMGA1, YIPF3, TSNARE1, CTNNA3,
OR7E39P, KRT18P68, NCOR1P1, PLCD3, DGAT1, RPE65, PPP1R14B, IGFBP4, UBTD1, NBL1, KRT19P3, APP, SLC9A7, RPS4XP7, PPIAL4E, RPS24P6, PPIF, SP8, UBBP1, PRSS35, RPL36AP15, TUBBP2, TMEM86A, ARF1, RTN4R,
SMAD6, HLA-K, CDR2L, CADM2, APOBEC3C, MYDGF, SLC12A5, OTOGL, CDC50B, RNF10, CCN4, ITGBL1, KRT83, RCN3, PLAAT4, MPP2, PGM5P4, KRT18P23, SUCO, CD151, B3GALNT1, LAMTOR1, SRM, FBXO43, TRMT61A,
MRPS16, F2R, PLD4, PLEKHB1, GET3, RPL7P60, FOSL1, MANSC4, CD40, FAM187A, TRIM9, DKKL1, FABP4, LRFN1, CCDC86, FGFBP1, GAPDHP65, CASTOR1, RPSAP52, LRP10, SLC45A3, MUC7, EIF5AP4, IFI6, HOXD3,
PSMC1P11, SPATA12, PRPF31, CCDC106, LXN, WNT7B, GAPDHP38, ZNF365, RPL15P18, CAV1, ANKRD40, CDKN3, MSMP, BTBD6, TIMM50, EPB41L3, WIPF3, DAP, RPL30P7, NTN5, ACOT4, RAB34, ASIC1, TBC1D16, RBPMS,
PGAM4, STXBP2, MAGED1, SLC35E4, CFL1, ADPRHL1, TMEM71, HOXA11, GEMIN2P2, MMP3, MUC13, MX1, TBL1X, UBC, CILP2, BANK1, ZNF677, PRPH, CACNB3, SCAMP5, FABP5, PCDHGC5, FTH1P12, STRA6, RPL3P9,
GAPDHP60, GSPT2, CENPVL3, FCMR, CHRNA1, KRT8P32, CYP27A1, CNRIP1, GNAS, ZNF625-ZNF20, DEFB1, GRN, ARAF, LINGO2, CHCHD2P8, VWA5B2, L3MBTL4, SYDE1, RPSAP17, PLTP, SLC44A4, GPR17, AKR1C6P, BDKRB2, DCAKD,
FOSL1P1, SLC6A11, KRT84, ETS1, IGFBP6, NRBF2P3, CUL2, IL36RN, RANP6, MTND2P16, SNAPC2, IFI27, ETV4, POU4F3, DCAF8L2, THAP12P7, CIART, FNTB, PLAT, NKX1-2, SPANXA2, EIF2S2P4, PRMT8, ARL2-SNX15, MROH1,
SIX2, KIAA1549, GBP7, CSTF2T, IDO1, RPSAP33, TMEM255B, NPW, AKT1S1, APCDD1L, C2CD2, CASKIN2, EIF4A1P5, SSU72, PCDHA8, CCND1, PPIAP14, JSRP1, MET, GAPDHP41, RPL13AP3, ABCG1, SEMA4B, NCAPGP2, CABP7,
PIPSL, NLRP3, CHID1, MROH3P, PRAC1, MYO5BP2, RPSAP31, ADAM21P1, ANXA10, LRRIQ4, ROR1, TMEM121, ATP1A3, PPP3CB, POFUT4, PNMA1, TMEM187, TFF1, S100A16, NSUN7, HMGA1P3, CHST14, CLDN3, CLLU1-AS1, PDLIM1,
FAM177B, SERPINB2, TTC3, PGAM1P4, FTH1P16, RPL22P18, GAPDHP61, ZP3RP, CYP2S1, SLC1A1, LURAP1L, RPS10P20, RPL23AP97, GNB1, SNX5P1, MMP1, SHROOM2, HELZ2, SENP3-EIF4A1, PRSS1, PRELID1P1, PGAM1P7, ZG16B, SERTAD4BP, GAPDHP19,
LAMA3, FBXL7, BMS1P15, BAP1, KLK14, HID1, MATN4, DNAH5, KRTAP2-1, OR10AC1, POU2F2, PHLDA1, TRBV30, HSPA6, HSPD1P2, LDOC1, OPRL1, LTBP1, EPN1, LRRC20, PPIAP11, COL13A1, ABI3BP, OR2AG2, IL33,
SUDS3P1, PLCH2, INHBB, RPL7P12, KRT18P1, SYNGR1, MEIS3P2, CMPK2, SLC44A2, TGFB1I1, FXYD3, KRT6B, FTH1P4, RPLP0P11, PARD6A, CIB3, CERS4, PUF60, HDAC9, FLNC, BEND5, CXCL1, NAP1L3, PSAT1P1, PTHLH,
PTGFR, DVL1, RBBP4P1, ZMAT4, ZNF787, TACSTD2, OGDH, DHRS9, FZD2, ANKRD19P, CLIP2, ARMC7, TUBA4B, GUCY1B1, SAMD12, TPT1P5, KRT18P21, GNAT1, SPINT2, MICOS10-NBL1, FEZ2, RASD2, CXCL6, TBX20, GAPDHP68,
ENTREP3, FMN2, KRTAP1-5, NUS1P1, APLN, CHPF, DCBLD2, SEZ6L2, TMPRSS2, GAPDHP73, WNT4, TYK2, ADK, FTH1P21, LPAR1, ABCG4, MUC5AC, ANKRD30BP2, GPRC5B, OR2L13, GJB5, CTU1, PDE3A, ELOCP2, CLDN7,
SYNGR4, KLF5, OR13C5, RAET1L, GAPDHP74, ADAM11, CNGA1, EVC2, RTP4, TXLNB, SKA2P1, FADS2, DEFB126, GALNT18, TMEM238, UBE2SP2, CBX1, GRM5, NRGN, PPIAP7, DLG5, WNK4, CPZ, LAD1, SYBU,
CENPVL1, ITM2C, TRIB3, ETV1, CST4, ZNF444, TFPI2, GAPDHP27, SIRPB3P, PARP4P1, CDKN2B, KRT8P11, RARRES1, MTND2P29, EHD1, KRT18P39, MYO5BP1, FAM201B, NBPF25P, SPATC1L, KRTAP9-12P, ACOT7, C1orf94, IL1B, TREX2,
IGFBP3, S100P, HOXA13, TNPO2, SOD3, RPS7P4, TSPAN2, ASAP1, MED25, GLIS3, MRPL35P3, RBBP4P5, MOXD1, WDTC1, PCDHAC2, SLC5A7, OXTR, PLPP3, CDC20P1, BNC1, PRB4, RPS24P18, CPA6, CXCL9, CALB2,
SOX7, CCDC85A, NHLRC1, RPS24, MYO7B, ILDR1, DDX50P2, SIDT1, RAB27B, SERPINB3, IFI44, PTK6, LYPD6B, PSMC1P12, FCGRT, FAHD2P1, GNAI2P1, MAP1LC3B2, TCP11, RPL10P3, ZEB2P1, VSIG1, CREM, ARPC1B, PHB1P8,
RPL5P22, TSPAN8, SLC12A2, MYL6P2, RASSF8, TRIM69, FGD1, LPAR6, MGLL, SFTPD, KLF4, GYG1P3, PRXL2B, PCDHA12, COX8C, FAAP20, KRT7, STK24P1, PPP1R16A, TBX22, IRF7, SPATS2L, WNT9A, TAGLN2P1, MIB2,
PSKH1, PLCL2, MESP1, KRTAP2-2, ABLIM2, ADORA2B, KRT32, RAB1C, HAPLN1, ZFTRAF1, PPIAP29, SLC2A10, NWD1, PNPLA6, USP41P, DENND3, CRTAP, FHL1, PSME2P2, GLIS1, ZP3, NAP1L1P1, SLC9A3P3, EPHB3, ACTG1P23,
RPL36AP51, SCNN1G, GM2A, SLITRK6, MAP6D1, FTH1, MKRN2OS, PLPPR2, KRT8P10, FER1L6, OR2S1P, RPS23P2, ZNF177, DNAJA1P2, SSPN, SECTM1, CAPN2, RPSAP41, ABCA4, NBPF3, RPL12P21, PDLIM1P1, IRAK1, AWAT2, AFAP1L1,
PPP2R5B, ARB2BP, DSEL, ADGRL1, LRRC8E, ADGRF4, NME5, TOMM34, KRT18P24, PHEX, ANXA7, ARHGAP27, SELL, SH2D7, VTI1BP2, CAMK2N2, HDX, HES2, HIGD1B, ALPP, SLC52A3, FBN2, SIRPA, CCDC160, PMS2P9,
GOLT1A, ZBTB45P1, TIMM17BP1, SLIT2, MARCHF2, SHISA4, SOWAHB, PRSS22, OLFML2B, MBOAT7, KANK2, TMEM101, PHOSPHO1, KCNC3, BOK, NHERF2, COTL1, SIRPB2, PADI2, KRT18P20, PRICKLE1, RAB19, SCARA3, B3GNT3, CYP2AC1P,
DUSP4, CHCHD1, IER2, LPAR3, OR6F1, RPSAP5, FKBP1C, ADRB2, ZNF248, MRPL30P1, NES, RNF180, SSTR5, TRABD2B, FBLIM1, IFI44L, GPR176, FBP1, CDCA4, MMP23A, GRM1, SLC39A4, RAB3A, PTPRN2, LRFN3,
STK32A, ADAMTS17, DMRTC1B, TRIM28, GARIN5A, TSPAN4, PCDH1, SPINK13, HSD17B14, RPTN, ABCA13, TSPAN15, GPRC5C, RAB3D, PID1, LMO4, FTMT, SCAMP3, TUBB2BP1, TMPRSS15, COMMD5, SLCO4A1, TLE2, MARK2P9, PCDH18,
GRHL3, SLC35B1, ELOF1, ADCK5, CCDC102A, ZCCHC24, CALB1, RECQL4, CDK11B, KIF17, AP3M1, IL33R, SLC4A3, FNDC11, HLX, NOX5, ODAD2P1, BACE1, ISL1, MGAT5, GJB3, PKHD1, SLC25A23, TNK1, OR2A20P,
ADPRH, CST6, MKX, RAD23BP3, PSCA, HMSD, FRMD3, EPHA1, ZNF784, ST14, GLTPP1, PHB1P18, KRT8P14, RPL17P41, KRT18P14, SPRY2, TBC1D17, CRABP2, PLCXD3, KRT18P28, ACTBP2, MUC12, TSPYL3, DMBT1, TCN1,
SIX1, MEIS3P1, UNC5D, SEMA5A, ALG1L9P, DNAJC4, RHBDF2, KRT75, TEX21P, TPT1P9, IQCJ, MMP23B, PHETA1, KLF17P2, ECD, SYNGR2, RPS6KA6, TRBV12-4, RPL29P2, SOX8, AGR2, GPR39, OR7E102P, PRB3, IL1RAPL2,
SULT1C3, HTR2B, GAPDHP24, DALRD3, RPL7P33, TAS2R60, ABHD17AP5, TNS3, CLK3P2, ABCA3, FEZF1, GJA5, ZFAT, ETNK2, RPL39L, KRT15, ANKRD29, CAMK1, ANGPT4, NNMT

Set: PC3 CELL
